Organism: Mus musculus
Source: TFLink, small- and large-scale evidence (part 1 of 4)

Targets (11941):
Gpx3, Pias2, Fgd5, Vangl2, Fbxl18, Kmo, Heyl, Pitpnb, Trav4-4-dv10, Ikzf3, Nup210, Psip1, Doc2a, Tlr9, Ppfia4, Nap1l1, Znhit6, Zfp729b, Mad1l1, Cyp4f16, Slc2a13, Clec7a, Ace, Fam120c, Gtf3a,
Rnf17, Eeig1, Ap1ar, Dpysl5, Slc27a6, Tcf25, 4930469K13Rik, Slc6a19, Arhgef1, Glod4, Rita1, Tbc1d8b, Zfx, Sult6b1, Pold4, Acsl1, Xpc, Pigs, Hes6, Mitd1, Ago1, H2ac12, Polk, Rbpjl, Aifm1,
Cep97, Ddb2, Klhl10, Nsmce2, Itprid2, Spmip2, Ppp1r3b, Ehd2, Slc12a6, Ccdc138, Haus7, Plxnb3, Gnb1, Pi16, Ap4m1, Nme7, Tmed9, Vav2, Mlf1, Garem2, Myo6, Fbxl6, Zc3h12c, Dedd, Spata18,
Jcad, Cradd, Ccdc181, Gtf2e2, Ei24, Orai2, Haus3, Osbpl9, Pgs1, Scimp, Mapk1ip1, Paqr7, Riox2, Golim4, Clcf1, Pitx2, Uqcc4, Septin10, Pkn2, Zmat5, Rgs3, Timm23, Plekhh2, Tns1, Aunip,
Scnn1g, Zswim2, Chat, Tirap, Tbc1d22b, Capn10, Niban2, Atox1, Dnaaf1, Smarcc1, Naa30, Tnfrsf17, Aptx, Mettl23, Sucla2, Stk36, Zfc3h1, Zpbp, Ifi27, Mcf2, Pim2, Raet1d, Clec12a, Pes1, Adi1,
Parvb, Fbf1, Gcat, Pex6, Akr1b1, Ric1, Itgbl1, Mier3, Hyou1, Fam131a, Dbr1, Usp1, Tcea1, Itga1, Abhd5, Commd2, Lims1, Med14, Ccdc136, Preb, Zfand2b, Col23a1, Ms4a4b, Cbx1, Tlr7,
Abhd14b, Ccno, Rftn1, Ptger2, Trib1, Bcl6b, Dlgap5, Angptl4, Ddx19a, Cd300lb, Pkp4, Stap1, Tmem234, Rbm5, Slc46a1, Sh3glb1, Lif, Hmgn2, Gls, Polr3gl, Polr2f, Nfix, Ccl4, Atg10, Syne2,
Pbxip1, Osbp, Vpreb1a, Cdk12, Fam107b, Mtrf1l, Ppif, Ercc6l2, Grap2, Cd82, Kif3c, Pik3c2b, Atp13a3, Chi3l1, Zfp800, Cd22, Rwdd1, Atoh8, Irgm2, Rps29, Atf4, Atp5me, Lat, Rps3a1, Magohb,
Tiprl, Hk1, Arc, Ctla2a, Ttyh2, Cacnb3, Susd6, Desi2, 2310022A10Rik, Hoxb8, Gss, Psmd8, Ppp1r13l, Hoxa5, Marchf1, Odr4, Zfp712, Abhd10, Timm50, Grk5, Mtus1, 2010315B03Rik, Azi2, Onecut1, Wnt7a,
Fbxl19, Ank, Slc40a1, Wdr82, Oit3, Hes2, Gnai3, Bcl2l1, Hey2, Spata6l, D3Ertd751e, Carmil1, Mrpl35, Snx25, Elovl5, Lipa, Slc48a1, Ms4a19, Ssh2, Hpse, Nsmaf, Astl, Il4, Wwc2, Lrrc32,
Zfp609, Laptm4a, Jmy, Otc, Mapt, Ubxn2b, Cdkal1, Akr1e1, Pank3, Arhgef10l, Zfp865, Creb5, Mfsd6l, AI987944, Ctdsp2, Pacsin1, Rasd2, Ubl3, Kbtbd6, Wdr59, Lhfpl5, Sdk1, Dnaaf3, Intu, Nr4a2,
Aff4, Cpne3, Phlda2, Ccdc28b, Kcnab3, Otud7b, Tmem100, Arg1, Trim16, Plekha3, Abtb3, Gm10032, Zfp758, Usp51, Bcl7c, Dguok, Med7, Atp7a, Fam32a, Tmed5, Apoa2, Hpcal1, Spns2, Nxpe5, Filip1,
Cwc22, Marchf8, Tiam2, Akna, Etv5, Arfgef2, Hbp1, Acbd7, Slc6a9, Katnal2, Abitram, Ppfia1, Ren1, Slc38a6, Tbca, Dclre1c, Bmi1, Rigi, Ypel2, Tmem39a, Wdr48, Mtcp1, Alg10, Cabin1, Ranbp17,
Ash1l, Get1, Psmd1, Zfp429, Sorbs1, Card19, Garre1, Gspt2, Zg16, Patz1, Nop53, Arl8a, H1f4, Mipep, Ilrun, Tnrc6c, Gbp2, Cd46, Aldh18a1, Atp5mf, Cul7, Aqp3, Scn5a, Psmd12, Kif1b,
Atp5pb, Tpbg, Ecel1, Micu2, Tapbp, Dennd5a, Nacc1, Pdcd2, Hmgxb3, Cd2, Stk39, Ccdc34, Acad8, Tex30, Crebzf, Cand1, Hepacam2, Tmem258, Cip2a, Calcoco1, Clic5, Ghitm, Bmf, Invs, Morf4l1,
Slx1b, Soat2, Mrps24, Kcnip3, Trim24, Adrm1, Arl15, Mx2, Slc41a2, Ocstamp, Fbxl14, Itpk1, Eif2b1, Trim35, Zscan2, Ciapin1, Gcsh, Enpp5, Ascl4, Smad7, Rnf31, Trim26, Gamt, Eri3, Aldh8a1,
Slc10a6, Vamp2, Ythdc1, E130116L18Rik, Armc2, Rpl39, Zfp933, Sec16a, Eif5a, Sptlc2, Proser3, Ankdd1b, Serpini1, Zranb2, Trabd, Ewsr1, Erlin2, Atrnl1, St3gal5, Zfp282, Cd200, Myo7a, Ccdc74a, 2810408A11Rik, Abcc10,
Gtf3c5, Slamf6, Dnah17, Ceacam19, Ccdc80, Nprl2, Rae1, Ddit3, Kat14, Snapc1, Mplkip, Cd9, Stambpl1, Cdc42ep3, Scel, Cog2, Git1, Cd44, Enkd1, Ppil1, Klk9, Cd74, Gga2, Cfap206, Rhobtb2,
Adamtsl4, Tmub1, Mecp2, Clec4b1, Pisd, Ywhah, Papolg, Fubp3, Mmp1b, Pum3, Aktip, Nmt2, Tsc2, Nedd9, Plxna3, Nfia, Map3k20, Adipor2, Ephx2, Camta2, Septin1, Ttc38, Gm14410, Zfp26, Tsen15,
Arhgap4, Sypl1, F2r, Camkmt, Tcf7l2, Zbtb7c, Rwdd2b, Slc12a2, Atp8b4, Rpl41, Spo11, Chpt1, E2f5, Clpb, Or5v1, Lipg, Atp6v1g2, Borcs5, Tspan3, Gbp9, Gm21981, Inpp4a, S100a2, Gin1, Ell3,
Zswim5, Prkch, Exosc10, Cdon, Serac1, Zscan29, Cep72, Zmym5, Bcl2a1a, Csnk2a1, Sgpl1, AU040320, Rab21, Nudc, Plscr4, Nlrp3, Pde7a, Arhgef11, Arid4a, Rac2, Chn1, Ipo7, Ramacl, Sugt1, Fam114a2,
Zfp976, Ubtd1, Ephb3, Gm28051, Hif1an, Ppia, Hlf, Adarb1, Iqsec2, Foxd1, Zfp974, Tmem87a, Glipr1, Tceal8, Rps6, Ahi1, Zfp142, Abca7, Lig1, Ppm1e, Ppp1r7, Lsm11, Ywhaq, Inca1, Lars2,
Smarca5, Fam135a, Zfp932, Rhoa, Clu, Fam163a, Ankrd63, Idua, Traf5, Slc45a4, Dym, Slc16a13, Ebf1, Ano6, Dusp18, Mturn, Plekhf1, Dcbld2, Helq, Ece2, Shank2, Mrpl32, Ptpra, Katnbl1, Gas2l1,
Mtdh, Mcmbp, Lrsam1, Ttc39b, Ascc2, Hoxa6, Ppp4r4, Trio, Mrpl2, Xrn1, Igf2bp3, Ybx2, Atp5f1c, 1700025C18Rik, Zfp961, Rap2c, Tcp11, Inpp5f, Necap1, Armc5, Ermard, Xrcc1, Nckap5l, Tmc3, Prss2,
Dmac2, Eif4e, Ankrd28, Rbl2, Rfx1, Atp6v0a2, Galnt7, Zfp324, Naa16, Macroh2a1, Zcrb1, Sf3b6, Rpp30, Gdpd1, Gcnt2, Cnot2, Orc4, Ammecr1, Il3ra, Bag2, Manf, Plau, Rmi1, Arfrp1, Glb1l,
Acp3, Sertad1, Cep44, Hbegf, Wdr91, Camsap1, Cfap184, Ndrg1, Pidd1, Atp23, Rab36, Zbtb43, Egln2, Sh3glb2, Zfp157, Slc6a17, Exosc4, Fam220a, Npat, Oasl1, Enpep, Gm28044, Ppa1, Nat10, Myl2,
Rps5, Dnajc2, Htr1a, Cars2, Hnrnpc, Aire, Plcb4, Hras, Ica1, Mga, Rcn2, Kif11, Kcnj4, Prrg2, Zbtb21, Kat6b, Zbtb42, Krtap12-21, Atp6v1g1, Zfp207, Tgm5, Ppp1r8, Tesk1, Foxo6, Arrb1,
Aspm, Hsp90b1, Celsr3, Gfm1, Bbx, Flrt3, Alcam, Nrg2, Samd13, Agpat5, Lrrc41, Rnf166, Rfx2, Slc27a1, Cutc, F2rl2, Dll3, Marveld3, Coa6, Ccdc191, Mrps6, Gtf2e1, Armc6, Scp2, Fpr1,
Xpo5, Pus10, Pik3r4, Kri1, Tmem198, Mrpl45, Lancl1, Cd320, Efcab11, Kif5c, Nrxn2, Rab3ip, Ipcef1, Mfap1a, Pitpna, Tmem242, Sash3, Ddx59, St7, Cops3, Irak1bp1, Mlf2, Slc43a3, Ggcx, Slc35a2,
Rpl9, Tmem126a, Ino80c, Psenen, Zar1, Zc3h15, Plekhg2, Tceanc, Emc2, Lpar1, Hal, Raver1, Sfxn5, Dlx4, Sun2, Wfdc17, Ffar2, Cfap45, Dlgap1, Coq10b, Otop1, Zfp358, F8a, Pafah1b1, Ggct,
Tor1aip2, Zc3h12a, Stim2, Trim44, BC049762, Tram2, Abcc4, Czib, Gpd2, Abl2, Tomm20, Nabp2, Fastk, Kdm3b, Akirin1, Ing2, Tstd2, Arl8b, Slc7a5, Lrp6, Polr2j, Eefsec, Rbp7, Man2b1, Pianp,
Inpp5j, Ift38, Cgrrf1, Rims3, Recql, Nup214, Arhgap33, Ptk2b, Tspan8, Trim13, Prkcb, Asb7, Plin1, Tbc1d2b, Timcc, Galnt6, Eeig2, Usp36, Etv1, Paf1, Asrgl1, Btnl9, Zfp346, Rab3gap1, Eif1ax,
Tardbp, Lgi4, Tmem177, Zfp652, Las1l, Mrpl55, Lcp1, Sema3f, Usp38, Syngr4, Rab7b, Fcrl2, Pkig, Rubcnl, Miip, Zfp94, Heca, Gm28042, Fem1a, Lrp10, Tmem200b, Opn3, Itih5, P2ry10b, Fcgr4,
Rab40c, Larp1, Surf1, Mbd2, Vdac3, Cyp4v3, Gda, Rec114, Tbc1d4, Ctr9, Map3k7, Scoc, Ppp1r15a, Ccdc17, Prkce, Prkca, Gnas, Bcr, Ankrd40, Ms4a7, Dctn6, Anxa4, Wrnip1, Apob, Coasy,
Gm10699, Ccser1, Anapc11, Stx7, Prkab2, Tob1, Phf7, Cdk2ap2, Rad17, Apmap, Cul2, Chd1, Papss1, Shisa7, Snrnp70, Mgam, Tdrkh, Mtfr2, Wdr38, Pate2, Dld, Mob1b, Sparc, Rrp36, Pik3ap1,
Gm9776, Pknox1, Apbb2, Snx7, Wdr5, Tlnrd1, Klf4, Dpp8, Xpot, Wdr45b, Gm20390, Zfp2, Palld, Kank2, Tbxas1, Chmp2b, Dpp3, Tbk1, Vps35, Chd1l, Mllt3, Xylt2, Arv1, Tdp1, Fam53a,
Kdm5a, Pkib, Rnf121, Kif1c, Far1, Cenpi, Ttc17, Prex1, Wfs1, Aox1, Hadh, Dynll1, Slain2, Ms4a20, Pcmt1, Vezf1, Zbtb3, Ccdc18, Zfpm1, Ddx10, Cish, Angel1, Dera, Matn3, Trp53inp1,
Gpbp1l1, Taf11, Recql5, Mtln, Rps21, Kcp, Atm, Tmem168, Scaf11, Pithd1, Ticam1, Fut8, Hectd3, Card6, Rap1b, Ism2, Dcaf11, Zkscan3, Igf2bp2, Smc1a, Slc25a40, Mogs, Capn1, Tpr, Itgam,
Islr2, Ppp1cc, Fndc11, Itgb4, Gap43, Ift88, Mymk, Serpinb2, Chchd4, Ifi27l2a, Hivep2, Irak4, Ndufaf1, Crnkl1, Spata3, Smarca4, Sytl1, Ctc1, Ecsit, Ltbp1, Nono, Cdkl4, Kbtbd3, Luc7l, B3gnt7,
Ak4, Gsdme, Zswim6, Zfp74, Incenp, Plcb1, Kcnk5, Ttc9c, Mkrn1, Asb16, Ifngr1, Mgst1, Gpr132, Uap1l1, Zfp708, Itch, Cdv3, Tecr, Kat6a, Ptpn9, Znhit1, Aamp, Slc25a24, Tex14, Pin1,
Amer3, Heatr3, Eva1b, Heatr1, Zfp87, Tmem141, Gtf2f1, Igf1, Npb, Echs1, Lpxn, Slc25a11, Sun1, Sgtb, Bbs12, Asf1b, Orm1, Vma12, Zfp597, Ralgapb, Dhx8, Minar1, Snx13, Tmbim1, Coq5,
Pitrm1, Rad9a, Mif, Mysm1, Fcho1, Inpp5b, Dpm2, Eif1a, Psme2, Mthfsl, Syf2, Lin37, Nucb1, Pam16, Usp37, Wdr93, Bpgm, Rbm42, Cnpy3, Mt1, Pou2f2, Akr1b8, Pole4, Usp18, Ndufa7,
Relb, Nelfcd, Coxfa4l3, Itgb3, Timm29, Gp5, Ltv1, Spdye4b, Stau1, Ly6a, Samhd1, Syde2, Sf3b2, Shkbp1, Dapp1, Msmo1, AW554918, Iqck, Eme1, Tfrc, Khdrbs1, Tsfm, Uaca, Fam171b, Dync2i1,
Bloc1s6, Neurl3, C1qc, Galnt10, Tmem106c, Rpl22l1, Zfp248, Il9r, Pkdcc, Mtmr3, Acaa2, Tdrd7, Smim19, Dcaf6, Ube2e3, Pkd2, Mrpl10, Slc7a7, Ap2s1, Zfp101, Nova2, Tmem86a, Ano8, Tent5a, Tmem127,
Arhgef6, Mns1, Rasl11b, Stk32c, Nt5m, Zfp661, Mtap, Slc2a4, Wfdc10, Sema4a, Ruvbl2, Dhps, Ltc4s, Mr1, Ccdc150, Rab33b, Mier2, Rcbtb2, Ppp2r5b, Pik3r5, Wdr47, Wdfy3, Chmp2a, Wapl, Prrg4,
Bcl2l12, Ovca2, Tst, Mtss2, Lpin2, Pfdn1, Pnrc1, Rbmxl1, Fam227b, Map1lc3a, Kifap3, Pcbp2, Inip, Nup50, Dnaaf5, Insig1, Cox5a, Ube2g1, Sptlc1, Mlx, Ankrd52, Sergef, Nckipsd, Selenos, Mettl3,
Tnfaip8, Rcor1, Ppp2r3d, Palm3, Gm28539, Rbm11, Scrt1, Olfml2b, Lrp3, Coxfa4l2, Cetn4, Dmac1, Tprn, Lbh, Iars1, Mical1, Pskh1, Hgf, Zfp46, Rps10, Rbm48, Nrf1, Bcas1, Nkx2-6, Smyd5,
B3gnt8, Trappc9, Smyd3, Ddx3x, Gpn2, Ift54, Rpusd2, Zkscan8, Mtor, Cog3, Paqr8, Arhgef2, Msh6, Zfp458, Iah1, Plpp1, Nfat5, C730034F03Rik, Pou6f1, Smpd1, Ndfip1, Atraid, Arl2, Mctp1, Pcmtd1,
Ptafr, Kalrn, Ly6g6d, Emd, Hmgcs1, Hdac5, Ubqln1, Hexd, Cenpc1, Ube2w, Ubxn8, Diaph1, Apba3, Zfp622, Sufu, Phc3, Actn3, Hexim2, Mrps18a, Flt3l, Rufy1, Cyrib, Amigo3, Hsd17b13, Gmps,
Tmcc2, Cbr4, Simc1, Nav1, Tlcd1, Ust, Septin4, Ass1, Dnajc3, Gins1, Mpz, H2-D1, Rnf4, Syngap1, Spocd1, Primpol, Ctsz, Myo10, Piga, Efr3b, Mfsd2b, Csnk1a1, Llph, Smg8, Kcnq4,
Chuk, Zcwpw1, Chst10, Myorg, Adra2b, Rpl13a, Tbpl1, Rgl2, Gtpbp3, Pigk, Slc22a21, Ms4a10, Mrps12, Prdx4, Itgb5, Wdfy1, Gsk3a, Ppat, Ankra2, Uqcrq, Tmem266, Zfp947, Kdg4, Ogdhl, Ncdn,
Spata24, Rdh5, Nanos1, Cisd3, Cideb, Ddx41, Nudt22, Aco1, Gm42878, Pars2, Pex14, Ltbr, Tff3, Dlg1, Gsap, Ube2f, Ddi2, C8g, Ceacam2, Plod1, Cpsf4, Rasa4, Cep131, Haus5, Irf2bp2,
Nod2, Rpl19, Klhdc10, Nipsnap2, Gpr55, Gatad2a, Med4, Selplg, Mrps33, Rnaseh2a, Limd2, Sp4, Nol11, Plin3, Strada, Fam8a1, Srxn1, Tlr1, Calm3, Ddx39a, Grina, Ndufv2, Cert1, Gm5475, Zdhhc13,
2210016L21Rik, Tbl1xr1, Nob1, Ppme1, St3gal6, Zfp398, Ccr1, Fkbp1a, Rela, Cep43, Bltp3b, Jpt1, Marchf2, Ppp1r12b, Cby2, Supt7l, Pspn, Pik3r3, Trim11, Rfc3, Atad3a, Qki, Dnah2, Sec22b, Bhlhe40,
Nckap1l, 2900026A02Rik, Sh3kbp1, Rsrc1, Exoc7, Klra17, Ankrd13b, Gcnt4, Cimap1c, Mxra7, Tmem39b, Ttc24, Alas1, Rlbp1, Donson, Bbs4, BB014433, Etv6, Setd3, Slfn9, Ss18, Med16, Ino80b, Ctxn1, Cep350,
Ube2j2, Trim2, Med12l, Mtres1, Ssh1, Tnks2, Cltrn, Mok, Gnb2, Zfp182, Chchd1, Aldh3a2, Cdkl5, Tnfsf8, Pdf, Phf21a, Scmh1, Zwilch, Rab11fip4, Zfp938, Ndufa10, Hmga1, Vma22, Slc25a3, Osbpl8,
Mospd2, Ppt1, Cenpk, Ncs1, Tmem50b, Bub3, Adnp2, Eef1akmt3, Atg7, Lrrc78, 1810062G17Rik, Ergic3, Tdrd1, Rrs1, Ppp1r2, Fahd2a, Klhdc9, Gpr35, Caml, Wdr53, Gripap1, Srgap1, Rbm39, Lnpep, Nck1,
Mocs1, Ints3, Gas2l3, Suclg1, Cyp20a1, Dpp4, Zfp963, Sulf2, Zfp518a, Tram1, Dusp10, Aph1c, Ropn1l, Tars3, Amz1, Slfn5, Aen, Sgsm1, Hnrnph2, Epdr1, Thap11, Rtl8c, Chst11, Golm1, Chmp6,
Bhlha15, Msh3, Dnaja4, Mettl27, Hps3, Mgat5, Mapre3, Rfc2, Snai1, Rpl27, Eprs1, Rrh, Bora, Fxyd2, S100pbp, Appl1, Polr3c, Lrrc49, Ndel1, Alkbh3, Cxcl1, Mei1, Tmem220, Cxxc4, Selenoi,
Sbno2, Tmem260, Prdm11, Gna11, Polr3e, Slc66a3, Treml4, Wbp2, Puf60, Max, Tmem59, Pus7, Tmem209, Vps37c, Matn2, Mettl2, Rtel1, Tlk1, Rnf123, Mgarp, Gm42688, Dll1, Vkorc1l1, Ocln, Ermardl1,
Anapc16, Mea1, Cdc27, Hvcn1, Stkld1, Rft1, Evi5l, Bcl6, Nol6, Psd, Cnr1, Scd1, Phgr1, Ociad1, Twf2, Cacybp, A630095N17Rik, Pou2f1, Rapgef5, Gm20403, Idh3b, Rps4x, Strn3, Klhl42, Cd200r4,
Senp3, Zp1, Slc17a9, Med31, Pigp, Wwox, Kif16b, Pdik1l, Rsph3b, Ccnd1, Map3k11, Otud5, Hk2, Brap, Rgs2, Snx9, Polq, F11r, Tmem217, Uba2, Kars1, Tigd5, Map3k15, Arhgap15, Mpp1,
Ccdc102a, Cmss1, Rheb, Vps13d, Gpt2, Gabbr1, Psmc3ip, Hsf1, Ak5, Gnaq, Septin8, Alkbh5, Canx, Zfp677, Ccnt1, Fah, Fbxo46, Ost4, Chd4, Cfap70, Iqub, Adam3, Ilkap, Mex3d, Clec10a,
Zfp365, Aspscr1, Arfip1, Eps15l1, Sdhaf1, Micall1, Ppdpf, Armc7, Alad, Myo5a, Ndufs8, Dusp6, Pdcd5, Edaradd, Dbi, Ciz1, Mfn2, Togaram1, Asic5, Mlec, Tmem25, Unkl, Chst14, Dynlt1, Ankzf1,
Slc6a21, Tmem198b, Ociad2, Polr2h, Mdk, Rab15, Itpkc, Lhfpl6, Gask1b, Pex11b, Ccdc54, Sik2, Sap30l, Cbfa2t2, Nudt7, Rhno1, Sh3bgrl2, Cwc27, Kcnab1, Rttn, Fuz, Ubac1, Apoe, Akt1s1, Unc50,
Dhrs3, Tmem201, Hspg2, Utp18, Zbtb37, Ginm1, Gmds, 4930550C14Rik, Ighj2, Apoc2, Gfpt2, Brd10, Brix1, Zfp704, Myh10, Plekhh1, Slc26a9, Dhdds, Wdcp, Gm5617, Cdc123, Dcaf4, Stom, Mpp3, Atp5mc2,
Sema6c, Mt3, Adam9, Tmem147, Rab42, Evi2b, Cysrt1, Tomm40l, Proser1, Xrn2, Fbxo42, Pla2g12a, Gmeb1, Slc10a7, Wfdc3, Cd200r1l, Txndc17, Tatdn2, Gm10964, Trip4, Ncoa5, Ifnb1, Slc2a1, Tmem232, Etnk1,
Washc3, Tlr13, Tmem132b, Boll, Supt3, Mmp27, Nos1ap, Ccny, Srf, Myo18b, Usf3, Sfxn3, Zfp85, Nxph3, Aldh7a1, Cpne8, Ampd2, Cntrob, Spint2, Trip13, Lrp2, Thoc2, Ccdc184, Tsg101, Popdc2,
Kdm5b, Efnb1, Sqle, Yif1b, Aco2, Capzb, Cep126, Klhdc4, Cpeb3, Ndufb3, Strip2, Rab13, Enoph1, Atp8a1, Dglucy, Scamp2, Kazald1, Nmb, Atg9a, Tex2, Phpt1, Hormad2, Rras, Aff1, Eef1e1,
Gpat4, Pilrb1, Tgfbr2, Skic2, Rad51b, Ttc28, Glrx, Azin1, Foxj2, Slc6a12, Tspyl1, Polr3h, Smg7, Pikfyve, Arsg, Rad51ap2, Pvr, Ercc4, Tssk3, Lats1, Zfp738, Cenpn, Nrros, Gde1, Hspa9,
Kidins220, Plekhj1, Tmem63b, Mmp9, Zfp646, Cyth1, Bmal2, Ankrd13c, Srrm2, Kctd2, Ccdc122, Ube2d2a, Fbxl21, Cbx8, Zfp62, Lama3, Btbd6, Clcn1, Gm20518, Arid4b, Rad54l, Epas1, Tbc1d15, Myl6b, Prdm1,
Erlec1, Tmem67, Pstpip1, Vmn1r4, Slc22a12, Lyz1, Tnfsf18, Agps, Pdgfrl, Ro60, Prkcsh, Akt3, Jmjd6, Zfp809, Svil, Lrrc58, Terf2, Vsig10, Nemp2, Prodh, 4930524J08Rik, Snrpd1, Abcb9, Slc39a9, Vwf,
Nhlrc3, Adhfe1, Alox5ap, Nudt8, Pak1ip1, Dnm1, Snrpe, Rwdd3, Nupr1, Axl, Rpl35, Rchy1, Nmral1, Gstz1, Kctd12, Odc1, Jaml, Stk10, Klhl26, Ier2, Slc38a9, Otulinl, Frg1, Iqgap2, Lemd1,
Lman2, Nup133, Eepd1, Pou4f1, Copz2, Wdsub1, Guf1, Parvg, Nosip, Pip4k2c, Exph5, Cxcl14, Ormdl2, Ubr4, Sfswap, Il2rg, Rexo2, Tubb4b, Usp6nl, Mrps9, Rapgef2, Tmem192, Btla, Rbl1, Prkd3,
Stag3, Ints14, Mcrip2, Spty2d1, Pias1, Ticrr, Mrps22, Zfp560, Ublcp1, Gpcpd1, Rnase6, Got1, Saal1, Get4, Thoc6, Sbds, Dph1, G3bp1, Rrm1, Hk3, Thra, Cfap54, Ranbp6, Arpc5l, Fcgr1,
Cyb5a, Pnpla3, Bap1, Cd300ld, Rhoj, Cd274, Anpep, Gckr, Bambi, Csf2rb2, Nr4a3, Rint1, Ftdc1, Vps72, Atp8b3, Mlana, Wdr31, Rundc3a, Tubg1, Map3k3, Cd48, Coa5, Sh3d19, Ippk, Camk1d,
Ubac2, Plcb3, Utp25, Tex10, Slc49a4, Vcpip1, Adgra3, Sesn1, B3galt2, Safb2, Xpo6, Slco3a1, Lss, Lyrm1, Nfic, Spg11, Fbxo32, Plcb2, Pcyox1l, Plpbp, Ncoa7, Bpifc, Tbc1d9, Creld2, Il1b,
Fscn1, Nectin1, Gpn1, Atf1, Mon1b, Ypel3, Cdk10, Bsn, Ckap4, Cdk5r1, Plxnc1, Cox4i1, Polr2b, Kdsr, Poldip3, Rfng, Qrsl1, Man2a1, Tfcp2, Spata31d1e, Asb4, Tmigd1, Cep41, Mnmip1, Sp1,
Ipo5, Spcs1, Eif4a2, Snrnp200, Atf7, Tchp, Epm2aip1, Trpc2, Kynu, H2-T10, Smpd5, Tns4, Zfp696, Lsm1, Mpzl3, Pex10, Sh3bp2, Lyrm4, Fignl1, Mrps35, Gchfr, Sdha, Cpeb1, Adrb2, Psmc2,
Gramd2a, Adck1, Phf1, Nsun4, Cdt1, Cdc25a, Ip6k1, Ube2l6, Tgs1, Srrd, Timm17a, Tlr4, Ppp1r14b, Shc1, Gemin6, Slc10a3, Pcyt1a, C2, Kcng1, Pex19, Plekha5, Hspb7, Aarsd1, Rnf227, Pus1,
Serinc1, Ocel1, Meaf6, Tcea2, Dnhd1, Gfpt1, Tial1, Lsm3, Zfp90, Arrb2, B4galt1, Nsa2, Arf4, E030030I06Rik, Zfp786, Washc5, Arf3, Cenpx, Plscr3, Med1, Ptrh1, Adap2, Sfr1, Copa, Prepl,
Surf6, P2ry12, Kif5b, Arfgap2, Otub1, Coa4, Glt8d1, Casp7, Eif3a, Phrf1, Mettl25, Mrps26, Csf1r, Fancb, Ibtk, Ltn1, Tet3, Exosc9, Gprc5a, Rassf2, Vat1, Arhgap1, Gskip, Cdc42bpg, Stat5b,
Cul4a, Thoc3, Dnajc8, Zyg11b, Nceh1, Sfxn1, Hspa13, Rin2, Skp1, Trmt10c, Mapkapk2, Cfap52, Trim21, Tmem273, Dcaf5, Zfp418, Carf, Rpl36a, Tceal5, Tab1, Slc15a4, Ildr2, Utp15, Dnttip2, Celsr2,
Midn, Tmem181a, 9430015G10Rik, Ramp2, Ube2a, Snrpa1, H1f5, Lipe, Mlst8, Mamld1, Zfp598, Psmb3, Hddc2, Mindy2, Cdyl, Sdc4, Snx33, Atf2, Rbm8a, Rgs9, Scamp1, Rad9b, Dyrk2, Utp20, C1ql1,
Robo3, Paqr4, Cdc42se2, Elp1, G3bp2, Slc29a3, Mt2, Lgals3, Fstl3, H3c2, Commd7, Lmod3, Rabep2, Matcap1, Mrpl3, Ubp1, Rev1, Mcu, Btrc, Rps6ka5, Ndufs5, Rapgef3, Cox7a2l, Ttc12, Tmem231,
Tcn2, Pdlim7, Vps53, Ube2n, Pycr2, Ube2c, Slc23a1, Cep85, Zcchc2, Zfp93, Pold3, Rpl10a, Trim17, Adgre1, Gm9978, Hexb, Scgn, Uqcrc2, Aaas, Mcam, Nln, Fbl, Ubn2, Rrm2b, Nktr,
Acbd5, Trpv4, Plpp7, Tbcel, Mrpl34, Iqcc, Tspo2, Creb1, Arid5a, Topbp1, Poc5, Zcchc8, Ptma, Knstrn, Zfp148, Rpn1, Focad, Mex3b, Gpkow, Anapc7, Mapk3, Ccnf, Vps13c, Anxa7, Mcoln1,
Adgrg5, Ap5s1, Msrb1, Extl2, Apip, Tbcc, Bdh2, Ccdc12, Cd55, Efna1, Akr1a1, Fgfr2, Sox6, Oxnad1, Rmdn3, Rnf145, Ptpn7, Os9, LTO1, Kctd10, Secisbp2, Borcs7, Tspan2, Cgas, U2surp,
Maged1, Catsperg1, Capn5, Ptgs2, Med6, Rtl6, Ajm1, Pde7b, Pdcd6, Gemin5, Txnl1, Eif4b, Sez6, Rbm15, Klhl28, Acox1, Abcg1, Eif4enif1, Pex7, Plscr2, Cfap263, Nudt14, Pcdh1, 4930535I16Rik, Rgs10,
Fbxo33, Myo9a, Ppa2, 4930503L19Rik, Purg, Hjurp, Atp5mk, Rbm17, Kif18b, Rab20, Tmem248, Serpinb6a, Nol4, Tnip1, Tspan5, Atn1, Alg9, Usp14, Bri3, Slc1a7, Fgr, Trnt1, Rnase12, Aspa, Fitm2,
Tyw5, Dis3, Brme1, Tigd2, Myh14, Mdn1, Ctsb, Il10rb, Rsad1, Ak3, Epb41l4b, Gid8, Tgds, Dhx9, Pid1, Cd28, Esyt2, Irak3, Odad1, Trappc2, Ccdc112, Atg16l1, Ahnak2, Cebpa, Snx1,
Art3, Gm19684, Agap1, Mtfr1, Gcc2, Asgr1, Efhb, Ermardl2, Zfp84, Akap13, Glt8d2, Dnajc19, Phf23, Ptpdc1, Armcx3, Phf21b, Dscam, Sec11a, Ppp1r21, Sipa1, Bicdl1, Ptk2, Tra2a, Mrps30, Zdhhc14,
Hibadh, Plcl2, Sidt1, Mthfd2l, Atxn1l, Svip, Zscan21, Syt7, Ercc1, Ercc5, Slc31a1, Chtop, Cct3, Pdhx, Acer3, Mrrf, Uba1, Zfp771, Laptm5, Asb15, Dctn5, Lcor, Lgals9, Ctla2b, Slc51a,
Ptprc, Ercc6l, Ift140, Cxcl16, Atp1a1, Larp4, Spryd4, Flna, Prpf4, Aim2, Actr8, Mospd1, Btbd1, Tulp3, 2310034G01Rik, Iqsec1, Ola1, Grk3, Tex22, Tm9sf1, Serpine1, Rdh14, Tcof1, Csnk1d, Rnf14,
Trim80, Rpl38, Sos1, Sbf1, Lilra5, Gm9949, Fbxw9, Tgm1, Hnrnpl, Kdelr3, Rragb, Kctd19, Atxn7l3, Amz2, Phip, Kdelr1, Syt14, Gmfb, Tlcd4, Med20, Ppp4c, Btbd2, Vps37b, Cep192, Derl3,
Igsf9b, Zbtb33, Sfmbt1, Tceal9, Ino80e, Dhx40, Mmp19, Syt2, Sting1, Hsf2bp, Xrcc4, Egr3, Sgta, Tcerg1, Ddx42, Eogt, Necab2, Ddit4l, Rsbn1l, Galnt9, Kcna3, Crisp1, Eif3f, Rsph4a, Zfp51,
Psmb4, L2hgdh, Nupr2, Stard9, Ptbp3, Uqcc5, Gm2174, Flacc1, Kctd15, Amn, Acot7, Hrob, Rad1, Gm10384, Tpcn1, Slc9a1, Rfwd3, Leprot, Prkar1a, Abracl, Arhgef3, Crls1, Ifi208, H2ac21, Stard4,
A930003A15Rik, Trpm8, Mpc1, Plag1, Ric8a, Grtp1, Bloc1s1, Bag1, Irf3, Spring1, Mrps7, Mrpl38, Nrn1l, Tbck, Acsf3, Cbx6, Cd180, Adap1, Ftsj3, Zfp820, Xkr6, Grpel2, Fabp5, Prkaca, Psmd10,
Zbtb48, Emc10, Cuedc2, Ddx52, Ssr1, Pld2, Naa50, Rtca, Uqcc3, P2rx6, Atp2b4, Rhoc, Sh2b3, Smox, Raf1, Prps2, C1galt1c1, Ssna1, Lyplal1, Cd300lg, Tmem267, Zkscan5, Caprin2, Frmd6, Cers2,
Mrpl42, Kcnj8, Llgl1, Gm21969, Gm28036, Hnrnpd, Lactb2, Sptan1, Pigu, Pitpnm1, Optc, Abraxas2, Kcnmb4, Trex1, Clba1, Pdyn, Ccdc85c, Naa15, Entpd5, Oxr1, Rhog, Dram1, Gla, Ube2d1, Nt5c2,
Tfdp2, Vezt, Blvra, Osbpl3, Ifit1bl1, Stat6, Mcemp1, Qrich1, Tmem175, Zmynd8, Cd2ap, Rsl1d1, Tent5d, Sptssa, Zfp174, Osbp2, Noa1, Zfp958, Ncstn, Katnip, Adpgk, Dnajb13, Srprb, Nras, Amacr,
Tyw2, Swt1, Ccdc9, Tedc2, Sptb, Tbc1d25, Klf2, Nip7, Prrc2a, Kifc5b, Tanc1, Btn2a2, Cox8a, Tacc1, Fmnl3, S1pr5, Sppl3, Shoc2, Stra6, Ankle1, Rsf1, Clec4g, Rbm27, Metrnl, Rcan2,
Inppl1, Pclaf, Vgf, Chsy1, Prmt7, Aplp1, Pex26, Tgif2, Sbk2, Nfatc2ip, Kcnj11, Btc, Hace1, Dtnb, H2ax, Nin, Rps25, Pon2, Zfp280d, Lrpprc, Acp5, Klrd1, Camkk2, Prdm10, Ttll5,
Wdr55, H2ac8, Gm20521, Pola2, Fam3a, Alg2, Exosc1, Zfp827, Or2b11, Kctd9, Isca2, Samd9l, Trp53i13, Mrpl44, Tmem184b, Slirp, Acat1, Upp1, Nkx3-1, Zfp830, Map4k2, Cacna1a, Araf, C5ar2, Cacna1b,
Lrrc47, Fbxo47, Bcas3, Gm5464, Nfyb, Esco2, Ralgps2, Cdr2, Mettl16, C1d, Ift46, Ripor1, Srpk1, Fbxl4, Pdcd10, Vps4a, Dnttip1, Ccpg1, Pcdh17, Orm2, Nol9, Mpv17l, Ceacam20, Nptn, Ears2,
Snap47, Nudt1, Parp10, Adam17, Dctpp1, Adam15, Nme8, Cfap58, Scrn3, Plk3, Brd2, Crb3, Crb2, Gm29427, Gpatch2, Esrp2, Cacna1e, Slc2a9, Brpf3, Ifrd1, Rev3l, Hr, Mxd4, Prickle2, Ung,
Gria3, Aldh5a1, Zfpl1, Ing1, Ddn, Tyms, Nudt2, Flywch1, Rbm18, Ms4a8a, Alg13, Luzp1, Nckap1, Nfrkb, Grik4, Bacc1, Shq1, Lcn2, Ift20, Dap, Zswim1, Prkra, Cdc6, Zfp128, Prkar2b,
Sowahb, Chd2, Rassf5, Slc8a1, Dnajc21, Mrps18b, Rad51, Insr, Ccne2, Gh, Fam98a, Ctns, Gm49342, Ppp2r5d, Nyap1, Usp21, Eif3b, Cfdp1, Efcab7, Rmnd5b, Cnp, Mical2, Cttnbp2nl, Tmem53, Lrrc66,
2310061I04Rik, Fgd4, Stk11ip, Arhgap26, Ptpn12, Iba57, Rab35, Ostf1, Zranb1, Themis2, Pigv, Rusf1, Myc, Ttc41, Zmat1, Smim20, Mast1, Ptpn6, Sumo1, Slmap, Sptbn1, Scfd2, Deaf1, Klhl9, Gorasp1,
Cyp39a1, Odad4, Nrp2, Cpne1, Trbv31, Trmu, Parp12, Tpk1, Gm17555, Tomm22, Barhl1, Pmpca, Sart3, Cpne2, Rhoq, Bod1l, Myo1c, Ttyh1, Mocs3, Pygb, Afp, Mycbp2, Elp2, Mrps18c, Cfi,
Tamm41, Cyb5r2, B3gat3, Smurf1, Rspry1, Ctsc, Bcl2l2, Cfap97d1, Zfp644, Jph1, Accs, Nup155, Ntf5, Nostrin, Mterf4, Hcst, Scn1b, Ogfrl1, Zfand4, Ssr4, Supt16, Ninj1, Lsm6, Apobr, Pola1,
Cramp1, Glyr1, Vars1, Dennd6b, Rps26, Ndufaf6, Mtg2, Ap5z1, Apool, Plagl2, Pkmyt1, Ercc2, Mnd1, Pitpnm3, Myd88, Cd40, Sacs, Pmepa1, Golgb1, Selenoh, Atp6v0e, Rps18, Celf6, Cop1, 4933415A04Rik,
Ttc4, Dnph1, Agmo, Ccnb2, Serpinf1, Ndufs2, Dda1, Zfp459, Mif4gd, Zbtb22, Trbv1, Nudt9, Harbi1, Eif2d, Rab31, Pcgf3, Fli1, Acbd3, Pnisr, Sp3, Ccdc91, Ndufb4, Srpra, Rrp1b, Tmx3,
Sectm1b, Maff, Spns1, Senp5, Twf1, Nox1, Lrp12, Fbxo30, Jmjd7, Park7, 6330409D20Rik, Hexim1, Dlx2, Tmem278, Rad51ap1, Msh5, Alkbh1, Rabggta, Cnbd2, Mrpl1, Rdh10, Denr, Kcnq5, Mpp7, Ptpn2,
Trappc13, Uck2, Degs1, Tango6, Upf3b, Tor1aip1, Zfp444, Npcd, Cfap91, Ciita, Mbip, Srsf7, Slc39a8, Usb1, Zfp27, Cpm, Mat2b, Odf2, Mapre2, Zfp541, Ctnnbl1, Exosc5, Kbtbd7, Prorsd1, Fbxo10,
Rad51d, Elob, Gpr119, Vps18, Abhd14a, Tpst1, Gng3, Ints12, Gpr107, Clybl, Prpf38a, Cr2, G430095P16Rik, Tank, Gm9936, Bub1, Galnt1, Creg2, Dcun1d5, Bccip, Zfp583, Tpm4, Tubgcp5, Tle2, Senp8,
Ccdc137, Hnrnpa1, Lrpap1, Eno1, Rab32, Scaf1, D630045J12Rik, Or51a10, Gal, Erbin, Rps24, Zc2hc1c, Xpa, Zfp143, Echdc3, Polh, Vcam1, Gm26920, Ago3, Tmem101, A730071L15Rik, Ralbp1, Pm20d2, Dzip3, Rad18,
Tle4, Dxo, Smg9, Slbp, Wdr43, Mrpl43, Klre1, Gpi1, Mtrr, Cabp1, Zrsr2-ps1, Ndufb9, P2rx1, Washc1, Sobp, H2ac6, Cep170b, Rnaset2a, Sipa1l1, Slc7a4, Per3, Usp8, Plekha2, Gpatch1, Mrpl37,
Pag1, Calhm6, Atg2b, Parp4, Zfp764l1, Lsg1, Ap3b1, Txlng, Rnf144a, Osbpl10, Lect2, Hipk4, Fip1l1, Apoo, Spout1, Urb2, Tubgcp4, Fam111a, Fhit, Psmb2, Parp16, Kdm4d, Gtf2ird1, Morf4l2, Piezo1,
Capn8, Anxa11, Trpt1, Ktn1, Slc35f6, Snx24, Def8, Ubxn11, Hdhd2, Mid1, Lamp1, Memo1, Phlpp1, Alkbh6, Prr13, Golga5, Ergic1, Gprc5c, Syngr2, Usp3, Cnot1, Bud23, Timm9, Mrps14, Taf6

Transcription factor: Usf2 (upstream transcription factor 2)
